TCEAL7 (Homo sapiens): relations recorded in curated interaction databases

TCEAL7 interacts with ARGLU1 (BioGRID) [PMID 33961781]; C12orf43 (BioGRID) [PMID 33961781]; CSNK2B (IntAct/BioGRID) [PMID 21900206]; CXCR6 (BioGRID) [PMID 33961781]; DDX46 (BioGRID) [PMID 33961781]; DHX16 (BioGRID) [PMID 33961781]; ELOA (BioGRID) [PMID 33961781]; ESF1 (BioGRID) [PMID 33961781]; GTF2F1 (BioGRID) [PMID 33961781]; GTF2F2 (BioGRID) [PMID 33961781]; HABP4 (BioGRID) [PMID 33961781]; LACTB (IntAct/BioGRID) [PMID 30021884]; MAP3K20 (BioGRID) [PMID 33961781]; NEK2 (BioGRID) [PMID 33961781]; NEMF (BioGRID) [PMID 33961781]; PRPF38B (BioGRID) [PMID 33961781]; PRRC2A (BioGRID) [PMID 33961781]; RBMXL1 (BioGRID) [PMID 33961781]; RP9 (BioGRID) [PMID 33961781]; RPP25 (BioGRID) [PMID 33961781]; UTP18 (BioGRID) [PMID 33961781]; WBP11 (BioGRID) [PMID 33961781]; ZC3H13 (BioGRID) [PMID 33961781].